Organism: Homo sapiens
Source: Enrichr library Rummagene transcription factors
Set type: gene sets mined from supplementary tables of open-access papers
Resource: https://rummagene.com/

Genes (40):
- ADAM21 (ADAM metallopeptidase domain 21)
- AP3B2 (adaptor related protein complex 3 subunit beta 2)
- APOL6 (apolipoprotein L6)
- ATG5 (autophagy related 5)
- BACE2 (beta-secretase 2)
- CELA2A (chymotrypsin like elastase 2A)
- CELA2B (chymotrypsin like elastase 2B)
- FAM234A (family with sequence similarity 234 member A)
- GARIN5B (golgi associated RAB2 interactor family member 5B)
- GPC3 (glypican 3)
- GPR176 (G protein-coupled receptor 176)
- GPR4 (G protein-coupled receptor 4)
- H1-7 (H1.7 linker histone)
- INTS2 (integrator complex subunit 2)
- IQUB (IQ motif and ubiquitin domain containing)
- KANK2 (KN motif and ankyrin repeat domains 2)
- KCNH6 (potassium voltage-gated channel subfamily H member 6)
- LRRTM4 (leucine rich repeat transmembrane neuronal 4)
- NTM (neurotrimin)
- OXT (oxytocin/neurophysin I prepropeptide)
- PARD3B (par-3 family cell polarity regulator beta)
- PCMTD2 (protein-L-isoaspartate (D-aspartate) O-methyltransferase domain containing 2)
- PCNX3 (pecanex 3)
- PRKCH (protein kinase C eta)
- RBM6 (RNA binding motif protein 6)
- SAMD14 (sterile alpha motif domain containing 14)
- SENP5 (SUMO specific peptidase 5)
- SENP7 (SUMO specific peptidase 7)
- SHISA8 (shisa family member 8)
- SLA2 (Src like adaptor 2)
- SLC1A4 (solute carrier family 1 member 4)
- SLC39A9 (solute carrier family 39 member 9)
- SMC1B (structural maintenance of chromosomes 1B)
- SP5 (Sp5 transcription factor)
- SRPK1 (SRSF protein kinase 1)
- SYNE3 (spectrin repeat containing nuclear envelope family member 3)
- TAGAP (T cell activation RhoGTPase activating protein)
- TMEM45B (transmembrane protein 45B)
- TRIM24 (tripartite motif containing 24)
- UCP1 (uncoupling protein 1)

Gene list: PMC10290283-biol-2022-0622-sm3.pdf-376-SCMH1 SCMH1
Study: PMC10290283
